# felodipine CTD 00007084

Organism: Homo sapiens
Source: Enrichr library DSigDB
Set type: genes related to a drug: targets, kinase assay hits, perturbation signatures and literature links
Resource: http://tanlab.ucdenver.edu/DSigDB/DSigDBv1.0/

Genes (19):
- ABCB11 (ATP binding cassette subfamily B member 11)
- AHR (aryl hydrocarbon receptor)
- CTSB (cathepsin B)
- CYP2C8 (cytochrome P450 family 2 subfamily C member 8)
- CYP3A4 (cytochrome P450 family 3 subfamily A member 4)
- ESR1 (estrogen receptor 1)
- GMNN (geminin DNA replication inhibitor)
- GPR55 (G protein-coupled receptor 55)
- KCNQ1 (potassium voltage-gated channel subfamily Q member 1)
- MAPT (microtubule associated protein tau)
- NFE2L2 (NFE2 like bZIP transcription factor 2)
- NFKB1 (nuclear factor kappa B subunit 1)
- NPPA (natriuretic peptide A)
- NR1H4 (nuclear receptor subfamily 1 group H member 4)
- NR3C1 (nuclear receptor subfamily 3 group C member 1)
- PRKN (parkin RBR E3 ubiquitin protein ligase)
- PTGER2 (prostaglandin E receptor 2)
- RELA (RELA proto-oncogene, NF-kB subunit)
- TDP1 (tyrosyl-DNA phosphodiesterase 1)
